GO term: UDP-N-acetylglucosamine transferase complex
Species: Mus musculus
Database: Gene Ontology annotations
Description: A multienzyme, heterooligomeric complex involved in dolichyl-linked oligosaccharide synthesis. In yeast the complex is composed of Alg7p, which catalyzes the first step (GlcNAc1-PP-Dol from dolichol-phosphate and UDP-GlcNAc), and Alg13p plus Alg14p, the catalytic and anchoring subunits respectively, which together catalyze the second step (GlcNAc2-PP-dolichol from GlcNAc1-PP-Dol and UDP-GlcNAc) of dolichyl-linked oligosaccharide synthesis.
Identifier: GO:0043541
Parent terms: is a transferase complex, transferring phosphorus-containing groups; is a membrane protein complex; is a endoplasmic reticulum protein-containing complex; part of endoplasmic reticulum membrane
Aspect: cellular component
Evidence codes: IBA biological aspect of ancestor; IEA electronic annotation; ISO sequence orthology; ISS sequence or structural similarity

Genes annotated directly (5):
- Ugt3a1 (UDP glycosyltransferases 3 family, polypeptide A1): part of, IBA
- Alg14 (asparagine-linked glycosylation 14): part of, ISS; IBA; IEA; ISO
- Ugt3a2 (UDP glycosyltransferases 3 family, polypeptide A2): part of, IBA; ISO PMID:22621930
- Has1 (hyaluronan synthase 1): part of, ISO
- Alg13 (asparagine-linked glycosylation 13): part of, ISS; ISO

Genes annotated directly: part of, IEA; ISO (4):
Ext1 Has2 Ext2 Has3
